hydroquinidine
Homo sapiens, DrugCentral

Targets (6):
- KCNH2 (potassium voltage-gated channel subfamily H member 2): ion channel
- SCN1B (sodium voltage-gated channel beta subunit 1): ion channel
- SCN2B (sodium voltage-gated channel beta subunit 2): ion channel
- SCN3B (sodium voltage-gated channel beta subunit 3): ion channel
- SCN4B (sodium voltage-gated channel beta subunit 4): ion channel
- SCN5A (sodium voltage-gated channel alpha subunit 5): ion channel
